Organism: Rattus norvegicus
Source: Gene Ontology annotations
Aspect: biological process
Evidence codes: ISO sequence orthology

Genes annotated directly (2):
- Glul (glutamate-ammonia ligase): involved in, ISO
- Nvl (nuclear VCP-like): involved in, ISO

Further genes annotated to more specific terms (10):
- Cacnb4 (calcium voltage-gated channel auxiliary subunit beta 4)
- Cdkn2a (cyclin-dependent kinase inhibitor 2A)
- Cops9 (COP9 signalosome subunit 9)
- Mcrs1 (microspherule protein 1)
- Nmd3 (NMD3 ribosome export adaptor)
- Npm1 (nucleophosmin 1)
- Pinx1 (PIN2/TERF1 interacting, telomerase inhibitor 1)
- Polr1a (RNA polymerase I subunit A)
- Sigmar1 (sigma non-opioid intracellular receptor 1)
- Tert (telomerase reverse transcriptase)

GO term: regulation of protein localization to nucleolus
Any process that modulates the frequency, rate or extent of protein localization to nucleolus.
Identifier: GO:1904749
Synonyms: regulation of protein localisation in nucleolus; regulation of protein localisation to nucleolus; regulation of protein localization in nucleolus
Parent terms: is a regulation of protein localization to nucleus
Regulates: regulates protein localization to nucleolus
Child terms with annotated genes: negative regulation of protein localization to nucleolus (3); positive regulation of protein localization to nucleolus (7)
